GO term: negative regulation of alpha-beta T cell differentiation
Species: Bos taurus
Database: Gene Ontology annotations
Description: Any process that stops, prevents, or reduces the frequency, rate or extent of alpha-beta T cell differentiation.
Identifier: GO:0046639
Synonyms: down regulation of alpha-beta T cell differentiation; down-regulation of alpha-beta T cell differentiation; downregulation of alpha-beta T cell differentiation; negative regulation of alpha-beta T lymphocyte differentiation; negative regulation of alpha-beta T-cell differentiation; negative regulation of alpha-beta T-lymphocyte differentiation
Parent terms: is a negative regulation of T cell differentiation; is a negative regulation of alpha-beta T cell activation; is a regulation of alpha-beta T cell differentiation
Regulates: negatively regulates alpha-beta T cell differentiation
Child terms with annotated genes: negative regulation of CD4-positive, alpha-beta T cell differentiation (13); negative regulation of CD8-positive, alpha-beta T cell differentiation (1)
Aspect: biological process
Evidence codes: IEA electronic annotation

Genes annotated directly (2):
- IHH (Indian hedgehog signaling molecule): involved in, IEA
- GLI3 (GLI family zinc finger 3): involved in, IEA

Further genes annotated to more specific terms (14):
ANXA1, ASCL2, BCL6, CD69, FOXP3, JAK3, LOXL3, RC3H1, RC3H2, SMAD7, SOCS1, SOCS5, TBX21, ZC3H12A
